APBA1
Homo sapiens, Harmonizome dataset Pathway Commons Protein-Protein Interactions

amyloid beta (A4) precursor protein-binding, family A, member 1. The protein encoded by this gene is a member of the X11 protein family. It is a neuronal adapter protein that interacts with the Alzheimer's disease amyloid precursor protein (APP). It stabilizes APP and inhibits production of proteolytic APP fragments including the A beta peptide that is deposited in the brains of Alzheimer's disease patients. This gene product is believed to be involved in signal transduction processes. It is also regarded as a putative vesicular trafficking protein in the brain that can form a complex with the potential to couple synaptic vesicle exocytosis to neuronal cell adhesion. [provided by RefSeq, Jul 2008] (NCBI Entrez Gene Database, 320)

Link: http://www.ncbi.nlm.nih.gov/gene/320
Set type: interacting protein
Association: protein-protein associations from low-throughput or high-throughput protein-protein interaction data
Measurement: association by data aggregation

Genes (22):
CACNA1B, CNTNAP3, HTR2C, PSEN2, APBB1, KCNJ12, CASK, LIN7A, NOTCH1, RAB6A, LIN7C, LIN7B, KIF17, CCS, DLG1, STX1A, KCNJ4, PSEN1, RAB6B, STXBP1, CNTNAP4, APP
